Organism: Rattus norvegicus
Source: Gene Ontology annotations
Aspect: biological process
Evidence codes: IBA biological aspect of ancestor; IDA direct assay; IEA electronic annotation; IMP mutant phenotype; ISO sequence orthology; ISS sequence or structural similarity

Genes annotated directly (15):
- Mir29b1 (microRNA 29b-1): involved in, IDA (occurs in intestinal epithelial cell) PMID:23904268; ISO
- Cdkn2b (cyclin-dependent kinase inhibitor 2B): acts upstream of or within, ISO | involved in, ISO
- Inhba (inhibin subunit beta A): involved in, ISS; IEA; ISO
- Mir29b-3 (microRNA mir-29b-3): involved in, IDA (occurs in intestinal epithelial cell) PMID:23904268; ISO
- Gjc2 (gap junction protein, gamma 2): involved in, IMP PMID:28278052
- Mir26a1 (microRNA 26a-1): acts upstream of or within, ISO | involved in, ISO
- Ctdsp1 (CTD small phosphatase 1): acts upstream of or within, ISO | involved in, IEA
- E2f7 (E2F transcription factor 7): involved in, ISS; IEA; ISO
- Ctdspl (CTD small phosphatase like): acts upstream of or within, ISO | involved in, IEA
- Ctdsp2 (CTD small phosphatase 2): acts upstream of or within, ISO | involved in, IEA
- Mir29b2 (microRNA 29b-2): involved in, IDA (occurs in intestinal epithelial cell) PMID:23904268; ISO
- Kank2 (KN motif and ankyrin repeat domains 2): involved in, IBA; IEA; ISO
- Mir16-2 (microRNA 16-2): acts upstream of, ISO | involved in, ISO
- Cacnb4 (calcium voltage-gated channel auxiliary subunit beta 4): involved in, IDA PMID:28587927
- Rb1 (RB transcriptional corepressor 1): acts upstream of or within, ISO | involved in, IBA

Genes annotated directly: acts upstream of or within, ISO (9):
Bcl2, Btn2a2, Cdkn1a, Ezh2, Fbxo7, Haspin, Jade1, Mir26b, Ppp2r3b

Genes annotated directly: involved in, ISS; ISO (4):
- Cdc73 (cell division cycle 73)
- Dcun1d3 (defective in cullin neddylation 1 domain containing 3)
- Dlg1 (discs large MAGUK scaffold protein 1)
- Fam107a (family with sequence similarity 107, member A)

Genes annotated directly: involved in, IEA; ISO (5):
Brd7, Cdk2ap2, Cdkn2d, Klf4, Zfp655

Genes annotated directly: involved in, ISO (18):
- Acvr1 (activin A receptor type 1)
- Apc (APC regulator of WNT signaling pathway)
- Ccl2 (C-C motif chemokine ligand 2)
- Crlf3 (cytokine receptor-like factor 3)
- Dact1 (dishevelled-binding antagonist of beta-catenin 1)
- Fhl1 (four and a half LIM domains 1)
- Gpnmb (glycoprotein nmb)
- Mir137 (microRNA 137)
- Mir15b (microRNA 15b)
- Mir193a (microRNA 193a)
- Mir29a (microRNA 29a)
- Mir30c1 (microRNA 30c-1)
- Mir30c2 (microRNA 30c-2)
- Mir451a (microRNA 451a)
- Prmt2 (protein arginine methyltransferase 2)
- Pten (phosphatase and tensin homolog)
- Slfn9 (schlafen family member 9)
- Zc3h12d (zinc finger CCCH type containing 12D)

Genes annotated directly: involved in, IBA (4):
Cdkn1b, Myo16, Rbl1, Rbl2

Further genes annotated to more specific terms (15):
Ccnd1, Dgkz, Fbxo31, Gigyf2, Muc1, Plk3, Prkdc, Rfwd3, Rpa2, Rps27l, Sde2, Tp53, Trex1, Triap1, Wac

GO term: negative regulation of G1/S transition of mitotic cell cycle
Any signaling pathway that decreases or inhibits the activity of a cell cycle cyclin-dependent protein kinase to modulate the switch from G1 phase to S phase of the mitotic cell cycle.
Identifier: GO:2000134
Parent terms: is a negative regulation of mitotic cell cycle phase transition; is a negative regulation of cell cycle G1/S phase transition; is a regulation of G1/S transition of mitotic cell cycle
Regulates: negatively regulates G1/S transition of mitotic cell cycle
Child terms with annotated genes: mitotic G1/S transition checkpoint signaling (16)
